# isoleucyl-tRNA aminoacylation

Organism: Candida dubliniensis CD36
Source: Gene Ontology annotations
Aspect: biological process
Evidence codes: IEA electronic annotation

The process of coupling isoleucine to isoleucyl-tRNA, catalyzed by isoleucyl-tRNA synthetase. The isoleucyl-tRNA synthetase is a class-I synthetase. The activated amino acid is transferred to the 2'-OH group of a isoleucine-accetping tRNA. The 2'-O-aminoacyl-tRNA will ultimately migrate to the 3' position via transesterification.

Genes annotated directly (1):
- CD36_28550 (isoleucine--tRNA ligase): acts upstream of or within, IEA

Identifier: GO:0006428
Parent terms: is a tRNA aminoacylation for protein translation
